Organism: Homo sapiens
Source: Enrichr library lncHUB lncRNA Co-Expression
Set type: genes whose expression correlates most with the named gene across public RNA-seq samples
Resource: https://amp.pharm.mssm.edu/lnchub/

Genes (100):
- ZNF492 (zinc finger protein 492)
- TRIM71 (tripartite motif containing 71)
- TRIML2 (tripartite motif family like 2)
- HOXB1 (homeobox B1)
- PRR23E (PRR23 family member E)
- VRTN (vertebrae development associated)
- KHDC3L (KH domain containing 3 like, subcortical maternal complex member)
- LIN28B (lin-28 RNA binding posttranscriptional regulator B)
- MBD3L5 (methyl-CpG binding domain protein 3 like 5)
- ZFP42 (ZFP42 zinc finger protein)
- NANOGP8 (Nanog homeobox retrogene P8)
- ZFP57 (ZFP57 zinc finger protein)
- SLC7A3 (solute carrier family 7 member 3)
- DNMT3L (DNA methyltransferase 3 like)
- TLE7 (TLE family member 7)
- ATAD3B (ATPase family AAA domain containing 3B)
- UTF1 (undifferentiated embryonic cell transcription factor 1)
- POU5F1 (POU class 5 homeobox 1)
- DNMT3B (DNA methyltransferase 3 beta)
- NLRP2 (NLR family pyrin domain containing 2)
- TERF1 (telomeric repeat binding factor 1)
- LIN28A (lin-28 RNA binding posttranscriptional regulator A)
- TNFRSF8 (TNF receptor superfamily member 8)
- VENTX (VENT homeobox)
- MBD3L3 (methyl-CpG binding domain protein 3 like 3)
- ARGFX (arginine-fifty homeobox)
- ARID3B (AT-rich interaction domain 3B)
- DPPA3 (developmental pluripotency associated 3)
- ZNF589 (zinc finger protein 589)
- TEAD4 (TEA domain transcription factor 4)
- L1TD1 (LINE1 type transposase domain containing 1)
- SERPINB9 (serpin family B member 9)
- NODAL (nodal growth differentiation factor)
- CECR2 (CECR2 histone acetyl-lysine reader)
- SHPK (sedoheptulokinase)
- PHC1 (polyhomeotic homolog 1)
- TMSB15B (thymosin beta 15B)
- POU5F1B (POU class 5 homeobox 1B)
- KLRG2 (killer cell lectin like receptor G2)
- ZNF600 (zinc finger protein 600)
- ABHD12B (abhydrolase domain containing 12B)
- USP44 (ubiquitin specific peptidase 44)
- ZSCAN10 (zinc finger and SCAN domain containing 10)
- ZNF398 (zinc finger protein 398)
- MBD3L2B (methyl-CpG binding domain protein 3 like 2B)
- PIF1 (PIF1 5'-to-3' DNA helicase)
- FRAT2 (FRAT regulator of Wnt signaling pathway 2)
- HESX1 (HESX homeobox 1)
- CDC25A (cell division cycle 25A)
- MIXL1 (Mix paired-like homeobox)
- NRN1L (neuritin 1 like)
- ZSCAN2 (zinc finger and SCAN domain containing 2)
- ZNF878 (zinc finger protein 878)
- OOEP (oocyte expressed protein)
- DND1 (DND microRNA-mediated repression inhibitor 1)
- SEPHS1 (selenophosphate synthetase 1)
- NUDT15 (nudix hydrolase 15)
- KHDC1L (KH domain containing 1 like)
- DPPA4 (developmental pluripotency associated 4)
- GBX2 (gastrulation brain homeobox 2)
- HES3 (hes family bHLH transcription factor 3)
- C19orf85 (chromosome 19 open reading frame 85)
- HHLA1 (HHLA1 neighbor of OC90)
- SPSB2 (splA/ryanodine receptor domain and SOCS box containing 2)
- HYAL4 (hyaluronidase 4)
- MRS2 (magnesium transporter MRS2)
- TET1 (tet methylcytosine dioxygenase 1)
- TRIM60 (tripartite motif containing 60)
- PRR23B (proline rich 23B)
- KLF18 (KLF transcription factor 18)
- ZNF296 (zinc finger protein 296)
- MAD2L2 (mitotic arrest deficient 2 like 2)
- ZYG11A (zyg-11 family member A, cell cycle regulator)
- DPPA2 (developmental pluripotency associated 2)
- USP28 (ubiquitin specific peptidase 28)
- PRDM14 (PR/SET domain 14)
- GPR19 (G protein-coupled receptor 19)
- CRIPTO (cripto, EGF-CFC family member)
- ZNF676 (zinc finger protein 676)
- TRIM64B (tripartite motif containing 64B)
- DCAF4 (DDB1 and CUL4 associated factor 4)
- CDX4 (caudal type homeobox 4)
- CFAP95 (cilia and flagella associated protein 95)
- VSIG10 (V-set and immunoglobulin domain containing 10)
- JARID2 (jumonji and AT-rich interaction domain containing 2)
- ZIC3 (Zic family zinc finger 3)
- TPRX1 (tetrapeptide repeat homeobox 1)
- FOXH1 (forkhead box H1)
- IGF2BP1 (insulin like growth factor 2 mRNA binding protein 1)
- MBD3L4 (methyl-CpG binding domain protein 3 like 4)
- MBD3L2 (methyl-CpG binding domain protein 3 like 2)
- C13orf42 (chromosome 13 open reading frame 42)
- ZNF723 (zinc finger protein 723)
- NLRP7 (NLR family pyrin domain containing 7)
- GDF3 (growth differentiation factor 3)
- SALL4 (spalt like transcription factor 4)
- DPPA5 (developmental pluripotency associated 5)
- KLF17 (KLF transcription factor 17)
- NANOG (Nanog homeobox)
- TRIM75 (tripartite motif containing 75)

Gene list: LINC01108
